Phenotype: abolished chromatin binding at centromere central core
Species: Schizosaccharomyces pombe
Database: PomBase single-locus phenotype annotations
Description: A molecular function phenotype in which occurrence of chromatin binding by a gene product (usually a protein) at the central core of the centromeric regions does not occur.
Identifier: FYPO:0006106
Synonyms: chromatin binding at centromere central core abolished
Parent terms: is a abolished chromatin binding

Genes whose perturbation gives this phenotype (1):
- lem2 (LEM domain nuclear inner membrane protein Heh1/Lem2): lem2deltaN (partial_amino_acid_deletion, Not assayed or wild type, Chromatin immunoprecipitation experiment) PMID:26744419
